Organism: Homo sapiens
Source: Probes & Drugs

Targets (8):
- AMPC: biochemical pActivity 4.3
- L3MBTL1 (L3MBTL histone methyl-lysine binding protein 1): biochemical pActivity 4.85
- CPHA2: biochemical pActivity 4.34
- BLANDM-1: biochemical pActivity 4.81
- NAPRT (nicotinate phosphoribosyltransferase): biochemical pActivity 8.94
- P4HTM (prolyl 4-hydroxylase, transmembrane): biochemical pActivity 4.0
- LMNA (lamin A/C): biochemical pActivity 4.45
- FFP: biochemical pActivity 4.6

Compound: Picolinic Acid
